# histamine uptake

Organism: Pseudomonas aeruginosa PAO1
Source: Gene Ontology annotations
Aspect: biological process
Evidence codes: IMP mutant phenotype

The directed movement of histamine into a cell, typically presynaptic neurons or glial cells. Histamine is a physiologically active amine, found in plant and animal tissue and released from mast cells as part of an allergic reaction in humans.

Genes annotated directly (1):
- PA0220 (amino acid APC family transporter): involved in, IMP PMID:18833300

Identifier: GO:0051615
Synonyms: histamine import
Parent terms: is a neurotransmitter uptake; is a histamine transport
